Gene list: increased bone mass
Species: Mus musculus (genes given as human orthologs)
Database: Harmonizome dataset MPO Gene-Phenotype Associations
Description: an increase in the total amount of bone tissue contained in the skeleton (Mammalian Phenotype Ontology, MP_0005605)
Link: http://www.informatics.jax.org/searches/Phat.cgi?id=MP:0005605
Set type: phenotype
Association: gene-phenotype associations from phenotyping studies of knockout mice
Measurement: association by various assays depending on phenotype

Genes (64):
- ACP5 (acid phosphatase 5, tartrate resistant)
- ADIPOQ (adiponectin, C1Q and collagen domain containing)
- ADRB2 (adrenoceptor beta 2)
- AGER (advanced glycosylation end-product specific receptor)
- ATP6V0D2 (ATPase H+ transporting V0 subunit d2)
- BGLAP (bone gamma-carboxyglutamate protein)
- CALCR (calcitonin receptor)
- CD14 (CD14 molecule)
- CLCN7 (Cl-/H+ antiporter 7)
- COL1A1 (collagen type I alpha 1 chain)
- CSF1 (colony stimulating factor 1)
- CSF1R (colony stimulating factor 1 receptor)
- CTSK (cathepsin K)
- DCSTAMP (dendrocyte expressed seven transmembrane protein)
- ESRRA (estrogen related receptor alpha)
- FERMT3 (FERM domain containing kindlin 3)
- FOS (Fos proto-oncogene, AP-1 transcription factor subunit)
- GAB2 (GRB2 associated binding protein 2)
- GCM2 (GCM transcription factor 2)
- GSK3B (glycogen synthase kinase 3 beta)
- GSN (gelsolin)
- HCST (hematopoietic cell signal transducer)
- HIVEP3 (HIVEP zinc finger 3)
- HTR1B (5-hydroxytryptamine receptor 1B)
- JDP2 (Jun dimerization protein 2)
- KHDRBS1 (KH RNA binding domain containing, signal transduction associated 1)
- KL (klotho)
- LEP (leptin)
- LRP5 (LDL receptor related protein 5)
- LRRK1 (leucine rich repeat kinase 1)
- LTBP3 (latent transforming growth factor beta binding protein 3)
- MATN3 (matrilin 3)
- MC4R (melanocortin 4 receptor)
- MITF (melanocyte inducing transcription factor)
- MMP13 (matrix metallopeptidase 13)
- MMP9 (matrix metallopeptidase 9)
- NBR1 (NBR1 autophagy cargo receptor)
- NFE2 (nuclear factor, erythroid 2)
- NFKB2 (nuclear factor kappa B subunit 2)
- NOS2 (nitric oxide synthase 2)
- OSTM1 (osteoclastogenesis associated transmembrane protein 1)
- PER1 (period circadian regulator 1)
- PGR (progesterone receptor)
- PLEKHO1 (pleckstrin homology domain containing O1)
- PLXNA1 (plexin A1)
- PPARG (peroxisome proliferator activated receptor gamma)
- SBNO2 (strawberry notch homolog 2)
- SIGLEC15 (sialic acid binding Ig like lectin 15)
- SMURF1 (SMAD specific E3 ubiquitin protein ligase 1)
- SOST (sclerostin)
- SPI1 (Spi-1 proto-oncogene)
- SRC (SRC proto-oncogene, non-receptor tyrosine kinase)
- STAT1 (signal transducer and activator of transcription 1)
- TCIRG1 (T cell immune regulator 1, ATPase H+ transporting V0 subunit a3)
- THRA (thyroid hormone receptor alpha)
- TLR4 (toll like receptor 4)
- TMEM64 (transmembrane protein 64)
- TNFRSF11A (TNF receptor superfamily member 11a)
- TNFSF11 (TNF superfamily member 11)
- TOB1 (transducer of ERBB2, 1)
- TP53 (tumor protein p53)
- TRAF6 (TNF receptor associated factor 6)
- TYROBP (transmembrane immune signaling adaptor TYROBP)
- VDR (vitamin D receptor)
